microRNA family: miR-122-5p
Species: Mus musculus
Database: TargetScan Mouse
Method: predicted from conserved seed matches in 3' UTRs; 8mer sites are usually the strongest, then 7mer-m8 and 7mer-A1

Predicted targets whose best site is 7mer-1a (41):
- Senp1 (SUMO1/sentrin specific peptidase 1)
- Sesn2 (sestrin 2)
- Csnk1g1 (casein kinase 1, gamma 1)
- Pitx2 (paired-like homeodomain transcription factor 2)
- Map3k12 (mitogen-activated protein kinase kinase kinase 12)
- Sgsh (N-sulfoglucosamine sulfohydrolase (sulfamidase))
- Morc4 (microrchidia 4)
- Olfml1 (olfactomedin-like 1)
- Hp1bp3 (heterochromatin protein 1, binding protein 3)
- Atp6v1h (ATPase, H+ transporting, lysosomal V1 subunit H)
- Tmem126a (transmembrane protein 126A)
- Plch1 (phospholipase C, eta 1)
- Pcdh7 (protocadherin 7)
- Emx2 (empty spiracles homeobox 2)
- Ric3 (RIC3 acetylcholine receptor chaperone)
- Ank1 (ankyrin 1, erythroid)
- Igf1r (insulin-like growth factor I receptor)
- Mbnl1 (muscleblind like splicing regulator 1)
- Kif5b (kinesin family member 5B)
- Slc25a35 (solute carrier family 25, member 35)
- Csk (c-src tyrosine kinase)
- Adam10 (a disintegrin and metallopeptidase domain 10)
- Mtf2 (metal response element binding transcription factor 2)
- Arfip2 (ARF interacting protein 2)
- Cmtr1 (cap methyltransferase 1)
- Trps1 (transcriptional repressor GATA binding 1)
- Gramd2b (GRAM domain containing 2B)
- Foxk2 (forkhead box K2)
- Galnt1 (polypeptide N-acetylgalactosaminyltransferase 1)
- Cbl (Cbl proto-oncogene)
- Cadm2 (cell adhesion molecule 2)
- Noct (nocturnin)
- Rbm47 (RNA binding motif protein 47)
- Mapre1 (microtubule-associated protein, RP/EB family, member 1)
- Ptbp2 (polypyrimidine tract binding protein 2)
- Oprd1 (opioid receptor, delta 1)
- Sp2 (Sp2 transcription factor)
- Bhlhe41 (basic helix-loop-helix family, member e41)
- Mrrf (mitochondrial ribosome recycling factor)
- Zfp282 (zinc finger protein 282)
- Sox6 (SRY (sex determining region Y)-box 6)

Predicted targets whose best site is 7mer-m8 (60):
Dlg4 Sort1 Nkx1-2 Acvr1 G6pc3 Fam219a Nlgn3 Spry2 Dlg2 Dicer1 Mllt1 Ccdc97 Vsig10l Kif2a Msn Zbtb41 Dand5 Gatad2b Cdc42bpb Map3k2 Clic4 Gtf3c2 Cs Iqgap1 Nt5c1a
Rad21 Slc4a3 Gata4 Slc25a51 Ihh Fkbp5 Lrp10 G3bp2 Brwd1 Syt7 Calm3 Zfp827 Mef2d Pigv Slc9a1 Adss2 Akap10 H1f0 Tgif1 Pmepa1 Foxp2 Tbc1d10b Mmgt1 Zfp689 Gas2l2
Cpeb1 Ankrd13c Stk24 Exoc6b Ccdc6 Cept1 Nacc1 Slc41a1 Meis2 Slc39a8

Predicted targets whose best site is 8mer (114):
- 5730596B20Rik (RIKEN cDNA 5730596B20 gene)
- Acap2 (ArfGAP with coiled-coil, ankyrin repeat and PH domains 2)
- Adamts2 (ADAM metallopeptidase with thrombospondin type 1 motif 2)
- Adgrb2 (adhesion G protein-coupled receptor B2)
- Ago1 (argonaute RISC catalytic subunit 1)
- Aldh18a1 (aldehyde dehydrogenase 18 family, member A1)
- Aldoa (aldolase A, fructose-bisphosphate)
- Amigo1 (adhesion molecule with Ig like domain 1)
- Atp11a (ATPase, class VI, type 11A)
- Atp1b1 (ATPase, Na+/K+ transporting, beta 1 polypeptide)
- Bach2 (BTB and CNC homology, basic leucine zipper transcription factor 2)
- Bdnf (brain derived neurotrophic factor)
- Braf (B-Raf proto-oncogene, serine/threonine kinase)
- Brpf1 (bromodomain and PHD finger containing, 1)
- Ccng1 (cyclin G1)
- Cdh6 (cadherin 6)
- Ciita (class II transactivator)
- Clic5 (chloride intracellular channel 5)
- Ctdnep1 (CTD nuclear envelope phosphatase 1)
- Cux1 (cut-like homeobox 1)
- Cxcr3 (C-X-C motif chemokine receptor 3)
- Daglb (diacylglycerol lipase, beta)
- Dennd2c (DENN domain containing 2C)
- Dhfr (dihydrofolate reductase)
- Dlat (dihydrolipoamide S-acetyltransferase)
- Epo (erythropoietin)
- Evi5l (ecotropic viral integration site 5 like)
- Fam117b (family with sequence similarity 117, member B)
- Foxo3 (forkhead box O3)
- Fundc2 (FUN14 domain containing 2)
- Gabrb1 (gamma-aminobutyric acid type A receptor subunit beta 1)
- Galc (galactosylceramidase)
- Git1 (GIT ArfGAP 1)
- Gm20489
- Gm614 (predicted gene 614)
- Gnpda2 (glucosamine-6-phosphate deaminase 2)
- Gpm6b (glycoprotein m6b)
- Grem2 (gremlin 2, DAN family BMP antagonist)
- Grhl2 (grainyhead like transcription factor 2)
- Gys1 (glycogen synthase 1, muscle)
- H3c10 (H3 clustered histone 10)
- Haao (3-hydroxyanthranilate 3,4-dioxygenase)
- Hdhd2 (haloacid dehalogenase-like hydrolase domain containing 2)
- Hhip (Hedgehog-interacting protein)
- Hif3a (hypoxia inducible factor 3, alpha subunit)
- Hnrnpu (heterogeneous nuclear ribonucleoprotein U)
- Idh3a (isocitrate dehydrogenase 3 (NAD+) alpha)
- Inhba (inhibin beta-A)
- Kcnq5 (potassium voltage-gated channel, subfamily Q, member 5)
- Khdrbs1 (KH domain containing, RNA binding, signal transduction associated 1)
- Large1 (LARGE xylosyl- and glucuronyltransferase 1)
- Lnpep (leucyl/cystinyl aminopeptidase)
- Lrch3 (leucine-rich repeats and calponin homology (CH) domain containing 3)
- Maf1 (MAF1 homolog, negative regulator of RNA polymerase III)
- Mars2 (methionine-tRNA synthetase 2 (mitochondrial))
- Micu3 (mitochondrial calcium uptake family, member 3)
- Mipol1 (mirror-image polydactyly 1)
- Ms4a6b (membrane-spanning 4-domains, subfamily A, member 6B)
- Ms4a6c (membrane-spanning 4-domains, subfamily A, member 6C)
- Nalf2 (NALCN channel auxiliary factor 2)
- Negr1 (neuronal growth regulator 1)
- Nfat5 (nuclear factor of activated T cells 5)
- Nhsl2 (NHS like 2)
- Nod2 (nucleotide-binding oligomerization domain containing 2)
- Nol4l (nucleolar protein 4-like)
- Npas3 (neuronal PAS domain protein 3)
- Npepps (aminopeptidase puromycin sensitive)
- Ocln (occludin)
- P4ha1 (procollagen-proline, 2-oxoglutarate 4-dioxygenase (proline 4-hydroxylase), alpha 1 polypeptide)
- Papola (poly (A) polymerase alpha)
- Pdpr (pyruvate dehydrogenase phosphatase regulatory subunit)
- Phf19 (PHD finger protein 19)
- Pkm (pyruvate kinase, muscle)
- Plcb3 (phospholipase C, beta 3)
- Plp2rt (proteolipid protein 2, retrotransposed)
- Ppip5k1 (diphosphoinositol pentakisphosphate kinase 1)
- Ppm1e (protein phosphatase 1E (PP2C domain containing))
- Prickle2 (prickle planar cell polarity protein 2)
- Ptchd4 (patched domain containing 4)
- Ptprb (protein tyrosine phosphatase receptor type B)
- Rabl6 (RAB, member RAS oncogene family-like 6)
- Ralgapa1 (Ral GTPase activating protein, alpha subunit 1)
- Ralgapa2 (Ral GTPase activating protein, alpha subunit 2 (catalytic))
- Ror1 (receptor tyrosine kinase-like orphan receptor 1)
- Serp1 (stress-associated endoplasmic reticulum protein 1)
- Sh2d1a (SH2 domain containing 1A)
- Shisa4 (shisa family member 4)
- Slc12a6 (solute carrier family 12, member 6)
- Slc15a1 (solute carrier family 15 (oligopeptide transporter), member 1)
- Slc1a5 (solute carrier family 1 (neutral amino acid transporter), member 5)
- Slc25a34 (solute carrier family 25, member 34)
- Slc2a3 (solute carrier family 2 (facilitated glucose transporter), member 3)
- Slc52a2 (solute carrier protein 52, member 2)
- Slc7a1 (solute carrier family 7 (cationic amino acid transporter, y+ system), member 1)
- Slco5a1 (solute carrier organic anion transporter family, member 5A1)
- Snn (stannin)
- Sox11 (SRY (sex determining region Y)-box 11)
- Spef1 (sperm flagellar 1)
- Stim2 (stromal interaction molecule 2)
- Stn1 (STN1, CST complex subunit)
- Stx6 (syntaxin 6)
- Tbc1d10a (TBC1 domain family, member 10a)
- Tbr1 (T-box brain transcription factor 1)
- Tfdp2 (transcription factor Dp 2)
- Tmcc3 (transmembrane and coiled coil domains 3)
- Tmem150c (transmembrane protein 150C)
- Tmem87a (transmembrane protein 87A)
- Tns4 (tensin 4)
- Usf3 (upstream transcription factor family member 3)
- Usp46 (ubiquitin specific peptidase 46)
- Vamp3 (vesicle-associated membrane protein 3)
- Zfp46 (zinc finger protein 46)
- Zscan29 (zinc finger SCAN domains 29)
- Zyx (zyxin)
